Organism: Homo sapiens
Source: Enrichr library UK Biobank GWAS v1
Set type: genes mapped to variants associated with a trait
Resource: https://www.ukbiobank.ac.uk/tag/gwas/

Genes (103):
ABHD16A, ACBD4, ACTN1, ADD1, AGO2, AIF1, ALDH1L1, ANAPC4, ARHGAP21, ARRDC3, AUTS2, B3GLCT, BAIAP2, BLTP3A, BTNL2, C17orf58, C6orf15, CA10, CADM2, CASP12, CELF4, CENPC, CNKSR2, COA8, CREB3L1,
CSNK1G2, CTSF, DCC, DEFB136, DEPDC1, DLG2, DPYD, DUSP6, E2F3, EPHA5, FNIP2, FTO, GRIA1, GTF2IRD2, HIVEP3, HLA-B, HLA-DQA1, HLA-DRB5, HSD17B10, ILRUN, IPO9, IST1, KCNG2, KLF7, KLHDC8B,
KLHL29, LARS2, LHX8, LRP1B, MAD1L1, MAGI2, MAGI3, MAN1A2, MMS22L, MSRA, NEGR1, NOP14, NRXN1, NUDT12, NYAP2, OLFM4, PBX3, PDHA2, PHF2, PLCL1, PRKD1, PRKG2, PURG, RBM6, ROBO2,
RORA, SCAI, SCYL1, SDCCAG8, SETD1A, SLC39A8, SLC6A15, SNCA, SSR3, TCF4, TERF1, TMEM132D, TMTC2, TNKS, TNRC6A, TOX, TRAIP, TSHZ2, TSKU, TSNARE1, TTC12, UBASH3B, VPS33B, VSTM2L, ZFP64,
ZKSCAN2, ZNF608, ZNF652

Gene list: Overall health rating 2178
